Compound: CHEMBL167419
Species: Homo sapiens
Database: DSigDB
Evidence: Therapeutic Target Database

Inhibitor (5):
CHRM1, CHRM2, CHRM3, CHRM4, CHRM5
